Gene set: SRP54
Species: Homo sapiens
Database: Harmonizome dataset Pathway Commons Protein-Protein Interactions
Description: signal recognition particle 54kDa.  (NCBI Entrez Gene Database, 6729)
Link: http://www.ncbi.nlm.nih.gov/gene/6729
Set type: interacting protein
Association: protein-protein associations from low-throughput or high-throughput protein-protein interaction data
Measurement: association by data aggregation

Genes (923):
SLC25A24, TAF9, PSMD12, METTL13, MSH6, G3BP1, SETX, APBB1IP, ITGA2, EPS8L2, DNM2, SRP9, MATR3, WASHC4, MED16, EXOC2, DDX1, NUP153, ERCC1, SUPV3L1, CHD1L, BRD4, PDS5A, EIF4G2, RFC3,
GAPDH, TRRAP, HDLBP, CLINT1, TIAL1, OLA1, HNRNPK, CPSF2, TMPO, SRSF4, KRAS, NAA15, CHD4, RPL36, DEPDC7, SNX5, PLK1, LMO7, SMARCAD1, DSTN, CSE1L, MSN, MYO18A, RPS3, ARHGAP8,
PABPC1, ATP1A1, CD9, KHDRBS1, NIPBL, PRP4K, STARD10, EZR, MRE11, UBC, ACTR2, ITGB1, CHD8, CDK9, ARCN1, DUSP23, SMARCD1, RABL6, BRD7, USP24, MAP2K3, HSPA6, HNF4A, CNOT1, NACC1,
SHROOM3, BRIX1, HAUS7, HADHA, YLPM1, IQGAP2, RPL8, PLRG1, TTK, ACTG1, POLE, SNAPC4, IPO9, ILF3, LRRFIP1, MED4, U2SURP, GEMIN5, TARBP2, RBBP5, DDX6, SNRPA, CLP1, SLC25A5, ARF6,
RNF32-DT, RPS19, TMEM109, PFKP, MAP2K7, CCT6A, LENG9, API5, NCOR2, PUM2, EWSR1, RPL12, ELAVL1, RAB8A, HTATSF1, INTS1, FUS, CFL1, AFG2A, KNL1, SRRM2, STAT3, CPSF4, RDX, CNOT10,
NSF, EDC4, SNX12, SEPTIN11, TPD52L2, PHLDB1, DDX41, RHOC, PRPF19, CCNB1, MX1, ALDH1B1, SUPT16H, RBM14, CTNNB1, EXOC4, XPO5, HELLS, XPO6, ATRX, CUL3, YY1, ERAL1, DIAPH3, PWP1,
SMARCA2, ACTL6A, HNRNPA2B1, MYH9, RIF1, MDN1, INTS6, RPLP0, GOLGB1, RBBP7, INTS3, TAF1, TMOD2, RFC5, DDX19B, SF3A1, ARHGEF2, MYL6B, DNAJC13, UBE2S, PDCD6IP, ATM, DDX39B, HSPD1, FAF1,
WASHC3, ACTN1, XRN2, COPB2, CDC16, RXRB, NUCLEOLIN, PHGDH, RAB21, GTF3C1, SAR1A, GULP1, SCRIB, WDR33, MYO15B, HUWE1, SEPTIN2, SEC24C, ADAP1, TUBB, PAK4, XRCC6, FEN1, EIF3B, PSMC6,
INTS13, SCAF8, COPS5, TOX4, PTBP3, ILF2, SRSF11, EXOSC6, RPL23A, CTNNA1, COPG1, HDAC1, PHB1, DDX39A, SLC25A1, PKM, SRPK1, NONO, PRKDC, PLXNB2, NDC80, LBR, SF3B4, MAP7, PNN,
RNF17, PSMC5, SRP19, SUGT1, RHOG, RRAS, SRSF3, DYNC1LI1, LRPPRC, ROCK2, EIF4A3, GTF3C4, MSH2, SNRPD3, TRIP12, HNRNPAB, EXOC7, PSTPIP2, FLNA, DDX21, NFKB2, RPL4, DDX5, SNRNP40, GTF2I,
LGALS4, TUBA4A, CAPZA1, SPEN, RAB5B, FLNC, HNRNPC, HSP90AB1, DDX42, NBN, DDB1, RNF2, ITGA3, ARHGEF1, CDC73, ITGB4, VIM, MBD3, SRSF5, RACK1, GTF3C5, UBE2N, CPNE3, ARID1A, CDC42BPB,
TRUB1, KIF27, DPF2, DDX47, UBE2Q1, NOLC1, TPX2, DHX15, NR2F2, MTA2, KTI12, PDLIM7, MVP, SF3B1, ANAPC7, WRNIP1, NRG1, COPB1, PTBP2, CD81, EPB41L2, HNRNPD, RAB6A, GMPS, BUB3,
HBS1L, CCT4, PELP1, ACSL5, AP3D1, CDC23, AIP, EHMT1, BUB1B, LRRC47, CPSF7, AQR, CYTH2, RALA, SUMO1, PIK3R4, SNRNP70, PARVA, RAC1, WDR5, DDX19A, MPP2, IK, ABCF3, SF3A3,
CHD3, HLA-H, EEFSEC, SMARCB1, SEC23A, HSPA12A, RAN, SLC25A3, MYL12A, TCP1, ARFGEF2, UNC45A, ABCF1, DIDO1, CYTH1, PARVB, PABPN1, PSMC2, SNRPD1, HIRA, MYBBP1A, DNM1L, BCL7C, ARF4, DNAJA1,
DHX8, SLK, MORF4L2, RBM10, ACTN4, POLR2E, RPL24, SGPL1, PPP2R1A, YTHDC2, NAT10, PUF60, POTEE, RAB5C, LDHA, PPP1CA, ACTB, AP3S1, GPS2, FNTA, ESYT1, UCK2, BABAM1, SCYL2, CDKN2AIP,
AP2B1, MED12, SERP1, WAPL, XPO1, PLS1, RFC2, RHEB, TUBB3, SOX2, PCBP2, ENAH, AP1B1, RPRD1B, NR2F6, IPO5, MAP2K4, CDK1, THOC1, TRIM21, MACF1, ARGLU1, KPNA2, ETF1, HLA-B,
IQGAP1, HIP1R, TPR, RBM4, CLASP1, MYH14, MAD1L1, RAE1, SSRP1, CLDN3, CNOT9, IFIT5, HNRNPH1, ARF1, LAS1L, PRRC1, DYNC1I2, BID, CNOT12, ANXA11, CDC20, EFTUD2, KIF11, USP39, MYL6,
GTF3C3, SNRPA1, PRPF3, CHEK1, RAVER1, WDR18, RACGAP1, RBBP4, TSG101, FUBP1, SF3B2, EIF2B4, RTCB, MAGEE2, NCAPH, CLTC, PSMC3, RPS14, PCNT, NUDT21, BLM, SEPTIN7, IPO7, SCP2, ANAPC2,
RUVBL2, GTF3C2, RBM45, SIN3A, G6PD, SND1, ERCC6L, HSP90AA1, PTGES2, RBM17, CTNND1, NELFB, CWC15, SAMHD1, PSMD3, PRPF40A, AKT1, EXOC3, BRD8, SRSF1, RFX1, TAGLN2, TAOK1, PICALM, KANSL1,
B3GAT3, HADHB, LGALS3, XRCC4, FANCI, VPS51, MLH1, NTPCR, PITPNB, AP3B1, DIAPH1, RBM15, SFXN1, EHD1, STXBP5, TBC1D4, PSMD11, TRMT1L, EXOC1, POLR3E, DOCK5, SQSTM1, TLN2, ARF3, SHC1,
PPFIA1, CYFIP1, SYNCRIP, GCN1, CUL1, TUBGCP3, CCT5, KIF4A, ANAPC1, EIF4A2, TLN1, VASP, PSMC4, SNAPIN, SNRPB2, RAB7A, EIF2S3, NFIC, CHERP, GNAS, MORF4L1, PELO, DOCK1, DRG1, RAB11A,
UPF2, KMT2D, BTAF1, EIF4A1, EIF3L, CNOT3, UBA5, TAF12, SMC2, G3BP2, EIF5B, PARP4, RAD18, SRSF7, CLIC1, KIF5B, TUBB1, AURKA, TNPO1, TUFM, OXSR1, CHMP2A, HSPB1, ETHE1, ARFIP1,
PTBP1, SMARCA5, CCT2, SEH1L, DDX23, RPN1, SNRNP200, STAB1, USO1, FLNB, GSPT1, SMARCC2, RPS25, EIF3E, SHOC2, CPT1A, CDC5L, VPS33B, DCTN1, NCAPG, LLGL2, AGPS, TSPAN8, GNB3, VPS36,
RPS18, MAGED2, RPS6KA4, RPS13, EIF3H, MTA3, PAK1, ILK, GSDME, UBN1, CTTN, ADD1, RPL19, PKP3, CKAP5, LRRC40, STX3, HLTF, CDK3, PUM1, RALY, PRPF8, SRRM1, CHMP4B, ABO,
EPB41L3, SEC22B, MARK2, SENP3, HNRNPM, REPS1, STAG2, TMOD3, TBL1XR1, WIZ, HNRNPR, EHD4, ZNF638, USP48, CSK, TRIP13, SMC4, HIC2, TTC39B, SF3B3, UCHL5, RAB1A, POLR2A, KIFBP, TPM3,
PSMD1, MYO1E, PPP2R1B, SARNP, GATAD2A, NUF2, YEATS4, NR2C2, BZW1, GEMIN4, NACA, ACADVL, FHOD1, DCTN2, POLR3D, PRKAG1, MAPK1, FANCD2, DHX9, THRAP3, ITPK1, PDZD8, HNRNPA1, RBM7, ARF5,
ACIN1, FASN, ETV6, SEC31B, SRP14, PPM1D, RBMX, HSPA8, PTGFRN, TUBA3E, XPO7, PBRM1, PCF11, TUBG1, FAR2, RAC2, EEF1A1, RANBP1, PGAM1, POLD1, SRSF6, ADD3, CNN2, ARAP1, DDX20,
FDFT1, FYTTD1, NELFCD, MARCKSL1, ANXA6, CPSF1, LDLRAP1, PIGS, ARHGEF7, STK24, EBNA1BP2, HLA-A, DMAP1, GTPBP4, KPNB1, CCNT1, TUBGCP2, PKN2, RALB, KIF2C, CAND1, EIF3G, AKAP8, CDC27, PFKM,
SRP68, ZBTB7C, LIMS1, MED12L, CD44, BAZ1A, TAF5L, NUP107, CHD7, DYNC1H1, TUBA1C, SSUH2, CCT7, COPZ1, WASHC2C, LRRC59, SFPQ, GEMIN6, SNW1, TRAP1, SRSF2, MAP2K2, EIF3I, NPM1, CARD10,
DDX3X, TARDBP, PARP1, COPA, KIF21A, THOC2, EIF2D, ARHGAP1, CD46, PTPN9, LMNA, SNX2, SREK1, COPS3, PSMD13, ITGA6, CYTH3, ADNP, RAD50, EXOSC10, DOCK2, GNPAT, RFC4, SMC1A, ZC3H15,
NRF1, HSP90B1, BZW2, GEMIN2, DDX46, YBX3, NUP37, SMARCE1, INTS12, U2AF1, SART1, MAP4, BUB1, USP10, MYO1D, NCOR1, UPF1, CDH1, NIPSNAP2, SQOR, VTA1, ACP1, NUDC, MAX, ACSL3,
LUC7L2, CSTF3, NIPSNAP1, ECT2, PLEC, PLEK2, DDX17, POLR1C, HNRNPU, LRRC1, AFG2B, PSMD2, HSDL2, SEPTIN9, LRRC57, TANC2, NUP155, RCOR1, TUBGCP4, PFKL, EML4, ATR, NUP93, KDM1A, NF1,
DYNC1LI2, CAPG, MLKL, CPSF3, HSD17B4, COPS6, PAXIP1, BRD2, EPCAM, MTREX, SMN2, CPNE1, SPTBN1, YWHAE, CDK12, ELF2, CDC42, RPL22, PRPF6, GATAD2B, PRCC, RNF130, SMCHD1, STAG1, RBM39,
ELP1, SF3A2, SCCPDH, SRP72, GET4, CCT8, GNA14, BCAS2, HNRNPA0, NSUN5, ACBD5, TAF15, COPG2, TFAP4, ARL1, ACTR1A, ANLN, VSNL1, SFI1, RFX5, EXOC5, ANXA7, ECPAS, NSDHL, HDAC2,
SMARCC1, RANBP2, EIF2S2, TRIM28, TRAPPC3, HSPA5, RPL7A, RPL13, UMPS, UBL4A, SYMPK, INTS8, RNPS1, THAP1, SNUPN, FIP1L1, TNFAIP2, TUBB4B, TFRC, RUVBL1, DSP, RPS6KB2, NCAPD2, CCT3, ZNF326,
TWF1, ERAP1, AHNAK, PCBP1, UBE2M, AURKB, FERMT1, SMC3, TPD52, RING1, HNRNPF, BCLAF1, ORC2, RPL31, HNRNPA3, SNRPE, SEC61B, U2AF2, GTPBP1, EIF2S1, RANGAP1, SEC23B, VRK1, SPTAN1, VPS33A,
POGZ, ORC3, KPNA1, RPL3, LRWD1, NIBAN2, RIOK1, NUDT4, MELK, MYC, PSMC1, TMEM33, VPS4B, RNF185, CAPZB, DTYMK, PLLP, RAD21, ZC3HC1, DOCK8, RPN2, PURA, EPPK1
